detection of chemical stimulus involved in sensory perception of sour taste
Canis lupus familiaris, Gene Ontology annotations

The series of events required for a sour taste stimulus to be received and converted to a molecular signal.

Identifier: GO:0001581
Synonyms: perception of sour taste, detection of chemical stimulus; perception of sour taste, sensory transduction of chemical stimulus; sensory detection of chemical stimulus during perception of sour taste; sensory detection of sour taste; sensory transduction of chemical stimulus during perception of sour taste; sensory transduction of sour taste
Parent terms: is a detection of chemical stimulus involved in sensory perception of taste; part of sensory perception of sour taste
Aspect: biological process
Evidence codes: IEA electronic annotation

Genes annotated directly (1):
- PKD2L1 (polycystin 2 like 1, transient receptor potential cation channel): involved in, IEA
